ommatidial rotation
Drosophila melanogaster, Gene Ontology annotations

The process in which photoreceptors are arranged in ommatidia in the dorsal and ventral fields to be mirror images. The polarity is established in the imaginal discs concurrently with cell fate specification.

Identifier: GO:0016318
Parent terms: is a pattern specification process; part of establishment of ommatidial planar polarity
Aspect: biological process
Evidence codes: IEA electronic annotation; IGI genetic interaction; IMP mutant phenotype; TAS traceable author statement

Genes annotated directly (32):
- msk (moleskin): involved in, IMP PMID:16540506
- S (Star): involved in, IMP PMID:14507782; IMP PMID:17879315
- Tak1 (TGF-beta activated kinase 1): involved in, IMP PMID:11287182
- stan (starry night): involved in, IMP PMID:19736327; IGI with dgo PMID:22391484; IEA
- shg (shotgun): involved in, IMP PMID:16887833
- aos (argos): involved in, IMP PMID:14507782
- dgo (diego): involved in, IMP PMID:22391484
- Rap1 (Rap1 GTPase): involved in, IMP PMID:19576205
- hop (hopscotch): involved in, IMP PMID:11746233
- Cdc42 (Cell division cycle 42): involved in, IGI with Frl PMID:26801180
- peb (pebbled): involved in, IMP PMID:11959832
- pnt (pointed): involved in, IMP PMID:14507782
- N (Notch): involved in, IGI with Abl PMID:36476875; IEA
- Egfr (Epidermal growth factor receptor): involved in, IMP PMID:14507782
- Ras85D (Ras oncogene at 85D): involved in, IMP PMID:14507782
- nmo (nemo): involved in, IMP PMID:12479809; IMP PMID:18068152; IMP PMID:23428616
- pk (prickle): involved in, IMP PMID:22391484
- trol (terribly reduced optic lobes): involved in, IEA
- ds (dachsous): involved in, TAS PMID:12062069
- ec (echinus): involved in, IMP PMID:17879315
- sty (sprouty): involved in, IMP PMID:16481357
- hbs (hibris): involved in, IMP PMID:21441778
- sca (scabrous): involved in, IMP PMID:12479809
- CadN (Cadherin-N): involved in, IMP PMID:16887833; IEA
- CadN2 (Cadherin-N2): involved in, IMP PMID:16887833; IEA
- spi (spitz): involved in, IMP PMID:14507782
- fz (frizzled): involved in, IMP PMID:19736327
- rin (rasputin): involved in, IMP PMID:10725247
- cno (canoe): involved in, IMP PMID:14507782
- Abl (Abl tyrosine kinase): involved in, IMP PMID:36476875
- Frl (Formin-like): involved in, IGI with Cdc42 PMID:26801180; IMP PMID:26801180
- Vang (Van Gogh): involved in, IMP PMID:19736327
